Organism: Homo sapiens
Source: Alliance of Genome Resources disease annotations
Evidence codes: IAGP association of genotype and phenotype

Associated genes (1):
- EIPR1 (EARP complex and GARP complex interacting protein 1): implicated, IAGP

Disease: neurodevelopmental disorder with spasticity, hypoplasia of the corpus callosum, and recurrent infections
An autosomal recessive intellectual developmental disorder that is characterized by global developmental delay apparent from infancy, failure to thrive with poor overall growth, delayed walking or inability to walk, and severe to profoundly impaired intellectual development with absent or poor speech, and that has material basis in homozygous mutation in the EIPR1 gene on chromosome 2p25.
Identifier: DOID:0081465
Parent terms: is a autosomal recessive intellectual developmental disorder
